Set: Complete hydatidiform mole
Species: Homo sapiens
Database: Enrichr library DisGeNET
Set type: genes associated with a disease
Resource: https://www.disgenet.org

Genes (31):
APOB, BCL2, CDKN1C, CIB2, CORO1A, DAB2, DOC2A, EGFR, ENPEP, ERBB2, ERBB3, H19, HLA-DOA, HSPA5, IGF2, KDELR1, KHDC3L, LNPEP, NLRP7, NME1, PEG3, PGM1, PHLDA2, PSMB9, SPP1,
TNFRSF1A, TNFRSF25, TP53, USP1, ZFP36L2, ZNF248
